Compounds and their targets, DGIdb
Organism: Homo sapiens

PMID25772215-Compound-US02014179750M3: PTGER2 (TTD)
PMID25772215-Compound-US02014179750TG6-10-1: PTGER2 (TTD)
PMID25772215-Compound-WO2012177618M6: PTGER2 (TTD)
PMID25772215-Compound-US02014179750TG6-129: PTGER2 (TTD)
PMID25772215-Compound-US02014179750TG7-170: PTGER2 (TTD)
PMID25772215-Compound-US02014179750TG7-74: PTGER2 (TTD)
PMID25772215-Compound-WO2012177618M4: PTGER2 (TTD)
PMID25772215-Compound-WO2012177618M5: PTGER2 (TTD)
PMID25772215-Compound-US02014179750M2: PTGER2 (TTD)
PMID25772215-Compound-US02014179750TG7-112-2: PTGER2 (TTD)
PMID25772215-Compound-US02014179750TG8-15: PTGER2 (TTD)
PF-4418948: PTGER2 (TTD)
PMID25772215-Compound-US02014179750M1: PTGER2 (TTD)
PMID25772215-Compound-US02014179750TG7-76: PTGER2 (TTD)
TAPRENEPAG ISOPROPYL: PTGER2 (agonist; ChEMBL)
SIMENEPAG ISOPROPYL: PTGER2 (agonist; ChEMBL)
OMIDENEPAG: PTGER2 (agonist; ChEMBL, GuideToPharmacology)
OMIDENEPAG ISOPROPYL: PTGER2 (agonist; ChEMBL, TTD)
EVATANEPAG: PTGER2 (agonist; ChEMBL, TTD); PTGER4 (inhibitor; GuideToPharmacology)
PGN-9856: PTGER2 (agonist; GuideToPharmacology)
AH13205: PTGER2 (agonist; GuideToPharmacology)
19(R)-OH-PGE2: PTGER2 (agonist; GuideToPharmacology)
TAPRENEPAG: PTGER2 (agonist; GuideToPharmacology, TTD)
TG8-260: PTGER2 (inhibitor; GuideToPharmacology)
PF-04418948: PTGER2 (inhibitor; GuideToPharmacology)
PF-04852946: PTGER2 (inhibitor; GuideToPharmacology)
TG4-155: PTGER2 (inhibitor; GuideToPharmacology)
TG7-171: PTGER2 (inhibitor; GuideToPharmacology)
TG11-77: PTGER2 (inhibitor; GuideToPharmacology); PTGER4 (inhibitor; GuideToPharmacology); PTGDR (inhibitor; GuideToPharmacology)
COMPOUND 1 [PMID: 20080612]: PTGER2 (modulator; GuideToPharmacology)
DG041: PTGER3 (TdgClinicalTrial)
GR 63799: PTGER3 (agonist; GuideToPharmacology)
ONO-AE-248: PTGER3 (agonist; GuideToPharmacology)
DG-041: PTGER3 (inhibitor; GuideToPharmacology)
L-798,106: PTGER3 (inhibitor; GuideToPharmacology)
L-826266: PTGER3 (inhibitor; GuideToPharmacology)
RQ-00000007 (oral): PTGER4 (TTD)
BGC-20-1531: PTGER4 (TTD)
ONO-4232: PTGER4 (TTD)
ONO-AE1-437: PTGER4 (TTD)
